BL540 (SETDB1)
Homo sapiens, Harmonizome dataset NURSA Protein Complexes

Set type: protein complex
Association: protein-protein complex associations by identification of protein in complex recovered using IP-MS
Measurement: protein complex by immuno-precipitation followed by mass spectrometry

Genes (50):
- ACTC1 (actin alpha cardiac muscle 1)
- HSPA8 (heat shock protein family A (Hsp70) member 8)
- RUVBL1 (RuvB like AAA ATPase 1)
- PCBP2 (poly(rC) binding protein 2)
- CCAR2 (cell cycle and apoptosis regulator 2)
- HSP90AA1 (heat shock protein 90 alpha family class A member 1)
- CCT3 (chaperonin containing TCP1 subunit 3)
- DDX17 (DEAD-box helicase 17)
- SETDB1 (SET domain bifurcated histone lysine methyltransferase 1)
- HSP90AB1 (heat shock protein 90 alpha family class B member 1)
- HSPA9 (heat shock protein family A (Hsp70) member 9)
- CUTC (cutC copper transporter)
- HSPA1B (heat shock protein family A (Hsp70) member 1B)
- HRNR (hornerin)
- HDAC1 (histone deacetylase 1)
- MATR3 (matrin 3)
- KPNB1 (karyopherin subunit beta 1)
- CCT7 (chaperonin containing TCP1 subunit 7)
- PTBP1 (polypyrimidine tract binding protein 1)
- VIM (vimentin)
- DDX3Y (DEAD-box helicase 3 Y-linked)
- TUBA1B (tubulin alpha 1b)
- HSPD1 (heat shock protein family D (Hsp60) member 1)
- RPS27A (ribosomal protein S27a)
- NUMA1 (nuclear mitotic apparatus protein 1)
- HSPA6 (heat shock protein family A (Hsp70) member 6)
- IQGAP1 (IQ motif containing GTPase activating protein 1)
- HNRNPK (heterogeneous nuclear ribonucleoprotein K)
- MYO1B (myosin IB)
- ARL14EP (ARF like GTPase 14 effector protein)
- PCBP1 (poly(rC) binding protein 1)
- GTF2I (general transcription factor IIi)
- JUP (junction plakoglobin)
- TUBB (tubulin beta class I)
- API5 (apoptosis inhibitor 5)
- HNRNPU (heterogeneous nuclear ribonucleoprotein U)
- ATF7IP (activating transcription factor 7 interacting protein)
- GATAD2B (GATA zinc finger domain containing 2B)
- DDX39A (DExD-box helicase 39A)
- DDX5 (DEAD-box helicase 5)
- HNRNPM (heterogeneous nuclear ribonucleoprotein M)
- TPR (translocated promoter region, nuclear basket protein)
- DSG1 (desmoglein 1)
- RPL10A (ribosomal protein L10a)
- HSPB1 (heat shock protein family B (small) member 1)
- LMNA (lamin A/C)
- HSPA5 (heat shock protein family A (Hsp70) member 5)
- DSP (desmoplakin)
- TUBA3E (tubulin alpha 3e)
- MAD1L1 (mitotic arrest deficient 1 like 1)
